# tyrosyl-tRNA aminoacylation

Organism: Xenopus tropicalis
Source: Gene Ontology annotations
Aspect: biological process
Evidence codes: IEA electronic annotation

The process of coupling tyrosine to tyrosyl-tRNA, catalyzed by tyrosyl-tRNA synthetase. The tyrosyl-tRNA synthetase is a class-I synthetase. The activated amino acid is transferred to the 2'-OH group of a tyrosine-accetping tRNA. The 2'-O-aminoacyl-tRNA will ultimately migrate to the 3' position via transesterification.

Genes annotated directly (2):
- yars1 (tyrosyl-tRNA synthetase 1): acts upstream of or within, IEA
- yars2 (tyrosyl-tRNA synthetase 2): acts upstream of or within, IEA

Identifier: GO:0006437
Parent terms: is a tRNA aminoacylation for protein translation
Child terms with annotated genes: mitochondrial tyrosyl-tRNA aminoacylation (1)
